Disease: Cardiospondylocarpofacial syndrome
Species: Homo sapiens
Database: Orphanet rare diseases and associated genes
Description: A rare genetic multiple congenital anomalies/dysmorphic syndrome characterized by growth retardation, short stature, feeding difficulty and failure to thrive, cardiac anomalies (septal defects and/or valve dysplasia), joint laxity, short extremities, brachydactyly, carpal and tarsal fusion, cervical vertebral fusion, inner ear malformation with bilateral conductive hearing loss, and dysmorphic facial features (such as hypertelorism, upslanting palpebral fissures, posteriorly rotated ears, anteverted nares, and long philtrum). Additional variable manifestations include gastroesophageal reflux and genitourinary anomalies, among others.
Identifier: ORPHA:3238
Parent terms: is a Rare syndromic genetic deafness

Associated genes (1):
- MAP3K7 (mitogen-activated protein kinase kinase kinase 7): disease-causing germline mutation(s), PMID:27426734
